# Pancreatic Cyst

Organism: Homo sapiens
Source: DisGeNET, all sources
Class: Disease or Syndrome

Score 0.1 to 0.3 (25):
- PKD1 (polycystin 1, transient receptor potential channel interacting)
- VHL (von Hippel-Lindau tumor suppressor)
- PKHD1 (PKHD1 ciliary IPT domain containing fibrocystin/polyductin)
- CCND1 (cyclin D1)
- CEACAM5 (CEA cell adhesion molecule 5)
- OFD1 (OFD1 centriole and centriolar satellite protein)
- RBM8A (RNA binding motif protein 8A)
- RPGRIP1L (RPGRIP1 like)
- NPHP3 (nephrocystin 3)
- B9D1 (B9 domain containing 1)
- WDPCP (WD repeat containing planar cell polarity effector)
- TMEM216 (transmembrane protein 216)
- MKS1 (MKS transition zone complex subunit 1)
- CEP55 (centrosomal protein 55)
- RPGRIP1 (RPGR interacting protein 1)
- CC2D2A (coiled-coil and C2 domain containing 2A)
- WDR19 (WD repeat domain 19)
- TMEM231 (transmembrane protein 231)
- CSPP1 (centrosome and spindle pole associated protein 1)
- TCTN2 (tectonic family member 2)
- CEP290 (centrosomal protein 290)
- B9D2 (B9 domain containing 2)
- TMEM107 (transmembrane protein 107)
- TMEM67 (transmembrane protein 67)
- DZIP1L (DAZ interacting zinc finger protein 1 like)

Score below 0.1, mostly text-mined (35):
- KRAS (KRas proto-oncogene, GTPase)
- GNAS (GNAS complex locus)
- SCT (secretin)
- CTSE (cathepsin E)
- PKD2 (polycystin 2, transient receptor potential cation channel)
- ACR (acrosin)
- AKT1 (AKT serine/threonine kinase 1)
- BNIP3 (BCL2 interacting protein 3)
- BRCA1 (BRCA1 DNA repair associated)
- BRAF (B-Raf proto-oncogene, serine/threonine kinase)
- BRCA2 (BRCA2 DNA repair associated)
- CEL (carboxyl ester lipase)
- CEACAM3 (CEA cell adhesion molecule 3)
- CEACAM7 (CEA cell adhesion molecule 7)
- TPP1 (tripeptidyl peptidase 1)
- FOXE1 (forkhead box E1)
- MT-CO2 (mitochondrially encoded cytochrome c oxidase II)
- PGC (progastricsin)
- PGR (progesterone receptor)
- PLA2G4A (phospholipase A2 group IVA)
- PSG2 (pregnancy specific beta-1-glycoprotein 2)
- PTGS2 (prostaglandin-endoperoxide synthase 2)
- TP53 (tumor protein p53)
- SLIT2 (slit guidance ligand 2)
- CPQ (carboxypeptidase Q)
- LYVE1 (lymphatic vessel endothelial hyaluronan receptor 1)
- SMUG1 (single-strand-selective monofunctional uracil-DNA glycosylase 1)
- PART1 (prostate androgen-regulated transcript 1)
- RNF43 (ring finger protein 43)
- DISP3 (dispatched RND transporter family member 3)
- SOX17 (SRY-box transcription factor 17)
- COASY (Coenzyme A synthase)
- DOCK11 (dedicator of cytokinesis 11)
- PANDAR (promoter of CDKN1A antisense DNA damage activated RNA)
- MTCO2P12 (MT-CO2 pseudogene 12)

UMLS: C0030283
